Organism: Homo sapiens
Source: GenCC gene-disease validity submissions

Genes (2):
- SAG (S-antigen visual arrestin): supportive (autosomal recessive, Orphanet) PMID:15295660 PMID:22419846
- GRK1 (G protein-coupled receptor kinase 1): definitive (autosomal recessive, ClinGen) PMID:1656454 PMID:6091271; supportive (autosomal recessive, Orphanet) PMID:9020843 PMID:19753316

Disease: Oguchi disease
Identifier: MONDO:0019152
